GO term: regulation of stress-activated MAPK cascade
Species: Canis lupus familiaris
Database: Gene Ontology annotations
Description: Any process that modulates the frequency, rate or extent of signal transduction mediated by the stress-activated MAPK cascade.
Identifier: GO:0032872
Synonyms: regulation of p38 MAPK signaling; regulation of p38 MAPK signalling; regulation of stress-activated MAPK signaling pathway; regulation of stress-activated MAPK signalling pathway; regulation of stress-activated MAPKKK cascade; regulation of stress-activated MAPKKK signaling pathway
Parent terms: is a regulation of MAPK cascade; is a regulation of stress-activated protein kinase signaling cascade
Regulates: regulates stress-activated MAPK cascade
Child terms with annotated genes: negative regulation of stress-activated MAPK cascade (4); positive regulation of stress-activated MAPK cascade (8)
Aspect: biological process
Evidence codes: IEA electronic annotation

Genes annotated directly: involved in, IEA (4):
- FAS (Fas cell surface death receptor)
- MAP2K1 (mitogen-activated protein kinase kinase 1)
- MAP2K2 (mitogen-activated protein kinase kinase 2)
- NBR1 (NBR1 autophagy cargo receptor)

Further genes annotated to more specific terms (12):
- IL26 (interleukin 26)
- FOXO1 (forkhead box O1)
- TGFB2 (transforming growth factor beta 2)
- TAOK2 (TAO kinase 2)
- PDCD10 (programmed cell death 10)
- MYC (MYC proto-oncogene, bHLH transcription factor)
- QARS1 (glutaminyl-tRNA synthetase 1)
- STK25 (serine/threonine kinase 25)
- INAVA (innate immunity activator)
- FOXM1 (forkhead box M1)
- SEMA4C (semaphorin 4C)
- KLHDC10 (kelch domain containing 10)
